Organism: Homo sapiens
Source: miEAA, miRTarBase mature

microRNAs (47):
- hsa-miR-6514-5p
- hsa-miR-3137
- hsa-miR-3714
- hsa-miR-4786-3p
- hsa-miR-3184-3p
- hsa-miR-6088
- hsa-miR-130b-5p
- hsa-miR-34a-3p
- hsa-miR-6895-3p
- hsa-miR-4480
- hsa-miR-6512-3p
- hsa-miR-8055
- hsa-miR-129-5p
- hsa-miR-6849-3p
- hsa-miR-3691-3p
- hsa-miR-143-3p
- hsa-miR-4770
- hsa-miR-6873-3p
- hsa-miR-508-5p
- hsa-miR-4753-3p
- hsa-miR-4521
- hsa-miR-1289
- hsa-miR-7110-3p
- hsa-miR-382-3p
- hsa-miR-548o-3p
- hsa-miR-4309
- hsa-miR-651-3p
- hsa-miR-101-5p
- hsa-miR-1825
- hsa-miR-212-5p
- hsa-miR-4534
- hsa-miR-3198
- hsa-miR-124-3p
- hsa-miR-8485
- hsa-miR-6817-3p
- hsa-miR-20b-3p
- hsa-miR-4294
- hsa-miR-6720-5p
- hsa-miR-506-3p
- hsa-miR-1323
- hsa-miR-548as-3p
- hsa-miR-4708-5p
- hsa-miR-593-3p
- hsa-miR-8082
- hsa-miR-3910
- hsa-miR-766-3p
- hsa-miR-671-5p

microRNA set: GJD2
